NONMMUG004339
Mus musculus, miEAA, NPInter mature

microRNAs (58):
- mmu-miR-137-3p
- mmu-miR-143-3p
- mmu-miR-149-5p
- mmu-miR-153-3p
- mmu-miR-155-5p
- mmu-miR-185-5p
- mmu-miR-186-5p
- mmu-miR-18a-5p
- mmu-miR-18b-5p
- mmu-miR-192-5p
- mmu-miR-193a-3p
- mmu-miR-193b-3p
- mmu-miR-1962
- mmu-miR-199a-5p
- mmu-miR-199b-5p
- mmu-miR-19a-3p
- mmu-miR-200c-3p
- mmu-miR-215-5p
- mmu-miR-216b-5p
- mmu-miR-25-3p
- mmu-miR-299a-5p
- mmu-miR-299b-3p
- mmu-miR-3064-5p
- mmu-miR-3085-3p
- mmu-miR-32-5p
- mmu-miR-329-3p
- mmu-miR-331-3p
- mmu-miR-344d-3p
- mmu-miR-344e-3p
- mmu-miR-3473a
- mmu-miR-34c-5p
- mmu-miR-361-5p
- mmu-miR-362-5p
- mmu-miR-363-3p
- mmu-miR-367-3p
- mmu-miR-369-3p
- mmu-miR-374c-5p
- mmu-miR-382-5p
- mmu-miR-409-3p
- mmu-miR-410-3p
- mmu-miR-411-3p
- mmu-miR-429-3p
- mmu-miR-485-5p
- mmu-miR-493-3p
- mmu-miR-500-3p
- mmu-miR-542-3p
- mmu-miR-544-5p
- mmu-miR-6370
- mmu-miR-682
- mmu-miR-7220-3p
- mmu-miR-7229-5p
- mmu-miR-758-3p
- mmu-miR-7a-5p
- mmu-miR-7b-5p
- mmu-miR-876-5p
- mmu-miR-882
- mmu-miR-92a-3p
- mmu-miR-92b-3p
